PC(18:3(9Z,12Z,15Z)/22:1(13Z))
Homo sapiens, Harmonizome dataset HMDB Metabolites of Enzymes

Link: http://www.hmdb.ca/metabolites/HMDB08217
Set type: metabolite
Association: protein-metabolite associations by manual literature curation
Measurement: association by literature curation

Genes (77):
ABCB4, APOA5, ARFGAP1, ATP10A, ATP10B, ATP10D, ATP11A, ATP11B, ATP11C, ATP8A1, ATP8A2, ATP8B1, ATP8B2, ATP8B3, ATP8B4, ATP9A, BDH1, CEPT1, CHKA, CHPT1, CLC, LCAT, LPCAT1, LPCAT2, LPCAT3,
LRAT, LYPLA1, LYPLA2, MOGAT2, PCTP, PCYT1A, PCYT1B, PEBP1, PEBP4, PEMT, PITPNA, PITPNB, PITPNM1, PITPNM2, PITPNM3, PLA2G10, PLA2G12A, PLA2G12B, PLA2G15, PLA2G1B, PLA2G2A, PLA2G2C, PLA2G2D, PLA2G2E, PLA2G2F,
PLA2G3, PLA2G4A, PLA2G4B, PLA2G4C, PLA2G4D, PLA2G4E, PLA2G4F, PLA2G5, PLA2G6, PLB1, PLCD3, PLD1, PLD2, PLD3, PLD4, PLD6, PLSCR1, PLSCR2, PLSCR3, PLSCR4, PLSCR5, PLTP, PNPLA6, PTDSS1, SCGB1A1,
SGMS1, SGMS2
